Compounds and their targets, DGIdb
Organism: Homo sapiens

RVD1-ME: GPR32 (agonist; GuideToPharmacology); FPR2 (agonist; GuideToPharmacology)
RESOLVIN D1: GPR32 (agonist; GuideToPharmacology); FPR2 (agonist; GuideToPharmacology)
LYSOPHOSPHATIDYLSERINE: GPR34 (agonist; GuideToPharmacology); GPR174 (agonist; GuideToPharmacology)
YL-365: GPR34 (inhibitor; GuideToPharmacology)
2,5-DINITRO-PHENOL: GPR35 (DTC)
DNDI1417434: GPR35 (DTC); IDH1 (DTC); GPR55 (DTC)
CXCL17: GPR35 (agonist; GuideToPharmacology)
COMPOUND 83 [PMID: 23888932]: GPR35 (agonist; GuideToPharmacology)
LODOXAMIDE TROMETHAMINE: GPR35 (agonist; GuideToPharmacology)
NEUROPEPTIDE HEAD ACTIVATOR: GPR37 (agonist; GuideToPharmacology)
PROSAPTIDE: GPR37L1 (agonist; GuideToPharmacology); GPR37 (agonist; GuideToPharmacology)
COMPOUND 15 [PMID: 25313322]: GPR39 (agonist; GuideToPharmacology)
COMPOUND 1 [PMID: 24900608]: GPR39 (agonist; GuideToPharmacology)
NE 52-QQ57: GPR4 (inhibitor; GuideToPharmacology)
GPR4 ANTAGONIST 3B: GPR4 (inhibitor; GuideToPharmacology)
DERIVATIVE 17 [NAKAHATA ET AL., 2018]: GPR52 (agonist; GuideToPharmacology)
COMPOUND 7A [PMID: 24884590]: GPR52 (agonist; GuideToPharmacology)
TCMDC-123910: GPR55 (DTC)
CID2745687: GPR55 (DTC); GPR35 (inhibitor; DTC, GuideToPharmacology)
2-ARACHIDONOYLGLYCEROLPHOSPHOINOSITOL: GPR55 (agonist; GuideToPharmacology)
MANSC (415-431): GPR55 (agonist; GuideToPharmacology)
CLUL1 (52-77): GPR55 (agonist; GuideToPharmacology)
SPAG11B (61-103): GPR55 (agonist; GuideToPharmacology)
COMPOUND 3A [BADOLATO ET AL., 2019]: GPR55 (agonist; GuideToPharmacology)
CID1792197: GPR55 (agonist; GuideToPharmacology)
MSMB (91-114): GPR55 (agonist; GuideToPharmacology)
GSK494581A: GPR55 (agonist; GuideToPharmacology)
CHGB (511-532): GPR55 (agonist; GuideToPharmacology)
O-ARACHIDONOYL ETHANOLAMINE: GPR55 (agonist; GuideToPharmacology)
CID1172084: GPR55 (agonist; GuideToPharmacology)
CID2440433: GPR55 (agonist; GuideToPharmacology)
CP55,244: GPR55 (agonist; GuideToPharmacology)
[3H]RIMONABANT: GPR55 (agonist; GuideToPharmacology)
GSK575594A: GPR55 (agonist; GuideToPharmacology)
T1117: GPR55 (agonist; GuideToPharmacology)
O-1602: GPR55 (agonist; GuideToPharmacology); GPR18 (agonist; GuideToPharmacology)
ML193: GPR55 (inhibitor; GuideToPharmacology)
CP55,667: GPR55 (inhibitor; GuideToPharmacology)
CID16020046: GPR55 (inhibitor; GuideToPharmacology)
AM281: GPR55 (inhibitor; GuideToPharmacology); CYP2C19 (DTC); CYP2C9 (DTC)
